# muscle cell

Organism: Danio rerio
Source: Alliance of Genome Resources curated wild-type expression
Aspect: zebrafish anatomy

A mature contractile cell, commonly known as a myocyte, that forms one of three kinds of muscle.

Genes expressed here (37):
- casp10 (caspase 10, apoptosis-related cysteine peptidase): (Larval:Protruding-mouth, RNA in situ) PMID:29791492; (Hatching:Long-pec, RNA in situ) PMID:29791492
- casp21 (caspase 21, apoptosis-related cysteine peptidase): (Hatching:Long-pec, RNA in situ) PMID:29791492; (Larval:Protruding-mouth, RNA in situ) PMID:29791492
- casp3b (caspase 3, apoptosis-related cysteine peptidase b): (Hatching:Long-pec, RNA in situ) PMID:29791492; (Larval:Protruding-mouth, RNA in situ) PMID:29791492
- casp6a (caspase 6, apoptosis-related cysteine peptidase a): (Larval:Protruding-mouth, RNA in situ) PMID:29791492
- casp8 (caspase 8, apoptosis-related cysteine peptidase): (Hatching:Long-pec, RNA in situ) PMID:29791492; (Pharyngula:Prim-5, RT-PCR) PMID:29791492; 5 more
- casp9 (caspase 9, apoptosis-related cysteine peptidase): (Hatching:Long-pec, RNA in situ) PMID:29791492; (Larval:Protruding-mouth, RNA in situ) PMID:29791492
- caspb (caspase b): (Hatching:Long-pec, RNA in situ) PMID:29791492
- chrna1 (cholinergic receptor nicotinic alpha 1 subunit): (Adult, expression assay) PMID:19052214; (Hatching:Long-pec, expression assay) PMID:20020044; 3 more
- defbl1 (defensin, beta-like 1): (Adult, RT-PCR) PMID:16540171
- defbl3 (defensin, beta-like 3): (Adult, RT-PCR) PMID:16540171
- dmd (dystrophin): (Larval:Protruding-mouth, immunohistochemistry) PMID:32343037; (Juvenile:Days 45-89, immunohistochemistry) PMID:33429034
- dmrt2a (doublesex and mab-3 related transcription factor 2a): (Adult, RNA in situ) PMID:18358846
- dmrt2b (doublesex and mab-3 related transcription factor 2b): (Adult, RNA in situ) PMID:18358846
- fabp3 (fatty acid binding protein 3, muscle and heart): (Adult, RT-PCR) PMID:17480210
- fabp4a (fatty acid binding protein 4a): (Adult, RT-PCR) PMID:17480210
- gpc4 (glypican 4): (Pharyngula:Prim-15, RNA in situ) PMID:27640326
- hoxa11a (homeobox A11a): (Hatching:Long-pec, RNA in situ) PMID:18638469; (Pharyngula:Prim-25, RNA in situ) PMID:18638469
- hoxa9a (homeobox A9a): (Pharyngula:Prim-25, RNA in situ) PMID:18638469; (Hatching:Long-pec, RNA in situ) PMID:18638469
- hspb1 (heat shock protein family B (small) member 1): (Hatching:Long-pec, immunohistochemistry) PMID:19238587
- ilk (integrin linked kinase): (Hatching:Long-pec, immunohistochemistry) PMID:24613615
- mef2ca (myocyte enhancer factor 2ca): (Pharyngula:Prim-5, RNA in situ) PMID:19216761
- mef2cb (myocyte enhancer factor 2cb): (Pharyngula:Prim-5, RNA in situ) PMID:22750409
- mstna (myostatin a): (Adult, RT-PCR) PMID:17289047
- mstnb (myostatin b): (Adult, RT-PCR) PMID:17289047
- myf5 (myogenic factor 5): (Segmentation:14-19 somites, RNA in situ) PMID:28586646; (Pharyngula:Prim-5, RNA in situ) PMID:28586646; 2 more
- myod1 (myogenic differentiation 1): (Segmentation:5-9 somites, RNA in situ) PMID:28586646; (Segmentation:14-19 somites, RNA in situ) PMID:28586646; 4 more
- myog (myogenin): (Pharyngula:Prim-5, RNA in situ) PMID:19216761
- nphp3 (nephronophthisis 3): (Larval:Day 5, RNA in situ) PMID:35946311; (Larval:Day 4, RNA in situ) PMID:35946311
- pax3a (paired box 3a): (Segmentation:10-13 somites, RNA in situ) PMID:28586646; (Segmentation:14-19 somites, RNA in situ) PMID:28586646; 2 more
- pikfyve (phosphoinositide kinase, FYVE finger containing): (Adult, RNA in situ) PMID:18558518
- rapsn (receptor-associated protein of the synapse, 43kD): (Larval:Protruding-mouth, immunohistochemistry) PMID:22623681; (Pharyngula:Prim-5, immunohistochemistry) PMID:22623681
- rnf41 (ring finger protein 41): (Pharyngula:Prim-5, RNA in situ) PMID:21596016; (Pharyngula:Prim-25, RNA in situ) PMID:21596016
- sfpq (splicing factor proline/glutamine-rich): (Adult, RT-PCR) PMID:17393485
- smyd1a (SET and MYND domain containing 1a): (Hatching:Long-pec, RNA in situ) PMID:18231586; (Segmentation:14-19 somites, RNA in situ) PMID:18231586; 1 more
- smyd1b (SET and MYND domain containing 1b): (Segmentation:14-19 somites, RNA in situ) PMID:18231586; (Hatching:Long-pec, RNA in situ) PMID:18231586; 1 more
- smyd2a (SET and MYND domain containing 2a): (Segmentation:14-19 somites, RNA in situ) PMID:18231586; (Segmentation:26+ somites, RNA in situ) PMID:18231586
- smyd2b (SET and MYND domain containing 2b): (Segmentation:26+ somites, RNA in situ) PMID:18231586; (Segmentation:14-19 somites, RNA in situ) PMID:18231586

Further genes annotated to more specific terms (188):
p4ha3, si:ch211-142k18.1, syne3, scn4ab, lama2, jun, dusp6, six1b, ano1b, myh7, gja2, col6a1, hand2, xirp2a, hnmt, mylpfb, rdh5, jam3b, acta2, pygmb, tnnt2a, myhz1.3, pygma, itga5, scn4aa,
myoz2b, fhl1a, rbm24a, hspb7, rock2b, mustn1b, lbx2, ccdc80l1, chchd10, dpt, scn1ba, lims1, nppa, sh3gl1b, cxcl12a, cdkn1ca, p2rx5, fhl1b, ntn1a, actn3a, sox6, en2a, myl9b, clstn1, bag3,
aspolin, ppp2r3b, fxr1, tnnt3a, tnnt2c, smpx, acta1a, ccn1l1, tp73, nkx2.4b, sgcd, ryr3, trim55b, obscna, ryr1b, mob4, stx4, mir101a, alcamb, mymk, obscnb, gnrhr4, hhatlb, nkx2-5, tnnc1b,
ntmt1, hsp90aa1.2, mybpc1, fgf8a, vgll2b, mir3906, wnt11f2, rdh12, tbx6, tbx5b, plp2b, cited4b, alcama, ppdpfa, myh6, cdc42ep3, gnrh2, tnnt3b, dpf3, yap1, actn3b, gnrh3, prox1a, rras2, mir499a,
itga7, tagln, nr5a2, xpo4, smyhc1, tnnc2.2, im:7152855, mb, wfs1a, myo18b, itga3b, cd151, plce1, myl10, ptf1a, myhz2, mybpc3, gnrhr3, mir22b, actc1b, ptch2, srlb, lrrc10, esrra, ckma,
mcf2la, gpx4b, flnca, optc, cap2, cdh2, efemp2a, smyhc1l, rdh8a, myhz1.1, xirp2b, hhip, lamc1, actn2b, foxc1b, srfa, tnnt1, nexn, fbxo32, gata4, vtg7, myl7, six1a, mef2d, dag1,
myf6, tpm2, ppargc1a, unc45b, ryr1a, cct4, notum2, thbs1b, myo18ab, pitx3, fitm2, xirp1, atp1a2a, hsp90aa1.1, en1b, stac3, mylpfa, myh11a, myhc4, tpma, lmna, nr2f1a, lamb2, foxc1a, rtn4a,
tpcn2, en1a, cpt1b, hspb9l, homer1b, desma, park7, myh7ba, prdm15, ano1a, prdm1a, flncb, atp2b1a

Identifier: ZFA:0009114
Synonyms: myocyte; myofiber
Parent terms: is a anatomical entity; is a electrically responsive cell; part of muscle
Child terms with annotated genes: muscle pioneer (53); striated muscle cell (165); smooth muscle cell (8)
